Oligodendrocyte, Eye
Mus musculus, CellMarker 2.0

Cell Ontology: CL:0000128
Papers: Single-cell transcriptomics of suprachiasmatic nuclei reveal a Prokineticin-driven circadian network. The EMBO journal 2021 (PMID 34487375)
Tissue: Eye
Condition: normal

Marker genes (2):
- Mog (myelin oligodendrocyte glycoprotein): review (PMID 34487375)
- Plp1 (proteolipid protein (myelin) 1): review (PMID 34487375)
